Organism: Drosophila melanogaster
Source: GTRD 18.06 (part 1 of 2)
Method: at least one ChIP-seq meta-cluster of the factor in the promoter, -1000 to +100 bp from the transcription start site

Bound genes (5322):
128up, 14-3-3zeta, a, aay, ab, ABCB7, Abcd1, abd-A, Abd-B, Abi, Abl, Abp1, ac, Ac78C, Acat1, Acat2, Acbp1, ACC, AcCoAS, Ace, acj6, Ack, Ack-like, Acn, ACOX1,
Acsl, Act42A, Act57B, Act5C, Act87E, Acyp2, Ada, Ada2b, Ada3, AdamTS-B, Adar, ADD1, Adf1, Adgf-A, Adgf-A2, Adh, Adhr, AdipoR, Adk2, Adk3, Adsl, Adss, Aduk, Afg3l2, Afti,
AGBE, AGO1, AGO3, Agpat1, Agpat2, Agpat3, Agpat4, agt, AhcyL2, AIMP1, AIMP2, Ak2, Ak3, Ak6, Akap200, akirin, Akr1B, Akt, al, AlaRS-m, Alas, alc, Ald1, Aldh-III, Aldh7A1,
Alg-2, Alg1, Alg13, Alg2, Alg3, Alg9, Alh, Alk, Alp1, Alp12, Alp4, alph, alpha-Cat, alpha-Catr, alpha-Est10, alpha-Man-Ia, alpha-Man-Ib, alpha-Man-IIb, alphaSnap, alphaTub84B, Alr, alt, Ama, amos, AMPdeam,
Amph, AMPKalpha, amrt, Amun, ana, ana2, Ance-5, Ank2, anne, Antp, AnxB11, AnxB9, aop, aos, AOX1, AOX3, ap, AP-1-2beta, AP-1gamma, AP-2mu, Apc, Apc2, aph-1, aPKC, Apl,
Aplip1, apolpp, Apoltp, app, Aprt, Aps, apt, Apt1, Aptx, AQP, aralar1, Arc1, Arc2, Arf1, Arf4, ArfGAP1, ArfGAP3, Arfrp1, Argk1, Arglu1, ArgRS-m, Arl1, Arl2, Arl5, Arl6IP1,
Arl8, arm, Arms, Arp10, Arp3, Arpc1, Arpc2, arr, Ars2, Art1, Art3, Art8, aru, Asap, Asator, Asciz, ase, ash1, ash2, Ask1, asl, AsnS, Asph, ASPP, AspRS,
asrij, asRNA:bsAS, asRNA:CR42547, asRNA:CR42871, asRNA:CR43243, asRNA:CR43257, asRNA:CR43425, asRNA:CR43466, asRNA:CR43467, asRNA:CR43469, asRNA:CR43470, asRNA:CR43481, asRNA:CR43629, asRNA:CR43683, asRNA:CR43786, asRNA:CR43809, asRNA:CR43833, asRNA:CR43889, asRNA:CR43933, asRNA:CR43936, asRNA:CR43957, asRNA:CR44018, asRNA:CR44031, asRNA:CR44053, asRNA:CR44095,
asRNA:CR44114, asRNA:CR44124, asRNA:CR44169, asRNA:CR44293, asRNA:CR44321, asRNA:CR44340, asRNA:CR44351, asRNA:CR44367, asRNA:CR44368, asRNA:CR44375, asRNA:CR44386, asRNA:CR44429, asRNA:CR44807, asRNA:CR44850, asRNA:CR44872, asRNA:CR44892, asRNA:CR44962, asRNA:CR44982, asRNA:CR44989, asRNA:CR44996, asRNA:CR45009, asRNA:CR45108, asRNA:CR45121, asRNA:CR45132, asRNA:CR45134,
asRNA:CR45135, asRNA:CR45142, asRNA:CR45143, asRNA:CR45264, asRNA:CR45270, asRNA:CR45281, asRNA:CR45341, asRNA:CR45366, asRNA:CR45396, asRNA:CR45479, asRNA:CR45481, asRNA:CR45518, asRNA:CR45520, asRNA:CR45612, asRNA:CR45620, asRNA:CR45621, asRNA:CR45806, asRNA:CR45868, asRNA:CR45873, asRNA:CR45874, asRNA:CR45891, asRNA:CR45895, asRNA:CR45928, asRNA:CR45999, asRNA:CR46005,
asRNA:CR46070, asRNA:CR46082, asRNA:CR46093, asRNA:CR46137, asRNA:CR46255, asRNA:CR46263, ast, AstA-R1, asun, Atac3, Atat, Atet, Atg1, Atg13, Atg16, Atg2, Atg4b, Atg5, Atg6, Atg8a, atl, ato, atos, Atox1, ATP6AP2,
ATP7, ATP8A, Atpalpha, ATPCL, ATPsynB, ATPsynbeta, ATPsynC, ATPsynD, ATPsyndelta, ATPsynE, ATPsynF, ATPsynO, AttA, Atx-1, Atx2, Atxn7, aurA, aurB, aus, aux, ave, awd, Awh, Axn, Axs,
Axud1, B-H1, B-H2, B4, B52, bab2, babo, babos, Bacc, Baldspot, ball, bam, Bap111, Bap55, Bap60, bard, bark, baz, bbc, bbg, BBIP1, BBS1, bbx, bc10, BCAS2,
Bcat, bchs, BckdhA, BckdhB, BCL7-like, bcn92, bdg, bdwf, be, BEAF-32, beag, beat-Ia, beat-IIIc, bel, Bem46, ben, Best1, Bet1, Bet3, beta'COP, beta-Man, beta-PheRS, betaCOP, betaTub56D, betaTub97EF,
Bgb, bgcn, bi, bib, bic, BicD, Bicra, Bin1, bin3, bip1, Bka, Blimp-1, Blos4, blot, blow, blp, blw, bmm, BNIP3, bnk, bnl, BobA, boca, bocks, BOD1,
boi, bol, bonsai, Boot, BORCS6, BORCS7, botv, bou, bowl, br, Br140, brat, Brca2, Brd, Brd7-9, Brd8, Bre1, brk, brm, Bro, bru2, bru3, Bruce, brun, brv3,
brwl, bs, bsf, Bsg, bsh, BTBD9, BtbVII, btd, BthD, Btk, btl, btn, btsz, BubR1, Buffy, bug, BuGZ, Bulli, bun, bur, bves, Bx, Bx42, by, byn,
bys, c(3)G, c11.1, c12.1, c12.2, C15, C1GalTA, C3G, ca, Ca-Ma2d, CaBP1, cact, cad, Cad74A, Cad86C, Cad87A, Cad96Ca, CadN, Cadps, Caf1-105, Caf1-180, Caf1-55, CAH1, CAH7, CAH8,
CAHbeta, CalpA, CalpB, Calr, Cals, Calx, caly, Cam, CaMKII, cana, CanB, CanB2, CAP, Cap-G, Caper, Capr, caps, capu, car, cas, CASK, caup, cav, cbc, Cbl,
CBP, Cbp20, Cbs, cbt, Ccdc114, Ccdc85, CCHa2, CCT2, CCT3, CCT4, CCT5, CCT8, Ccz1, CD98hc, CDase, Cdc14, Cdc27, Cdc37, Cdc42, Cdc5, Cdc6, Cdc7, Cdep, cdi, Cdk12,
Cdk2, CDK2AP1, Cdk4, Cdk9, Cds, CecC, ced-6, CenB1A, CenG1A, Cep135, Cerk, cert, Cf2, cg, CG10005, CG10011, CG10026, CG10035, CG10038, CG10055, CG10077, CG10098, CG10126, CG10147, CG10165,
CG10171, CG10209, CG10214, CG1024, CG10283, CG10286, CG10321, CG10324, CG10336, CG10341, CG10343, CG10347, CG10348, CG10353, CG10375, CG10376, CG10395, CG10405, CG10417, CG10428, CG10431, CG10433, CG10444, CG10445, CG10462,
CG10465, CG10479, CG10512, CG10527, CG10543, CG10565, CG10576, CG10581, CG10600, CG10602, CG10616, CG10646, CG10660, CG10674, CG10731, CG1074, CG10747, CG10809, CG10859, CG10863, CG10864, CG10874, CG1092, CG10931, CG10939,
CG10947, CG10948, CG10949, CG10962, CG10973, CG10984, CG11018, CG1103, CG11030, CG11034, CG11035, CG1105, CG11050, CG11052, CG11068, CG11069, CG11076, CG11085, CG11095, CG11109, CG11110, CG11122, CG11127, CG11141, CG11145,
CG11151, CG11178, CG11180, CG11263, CG11342, CG11353, CG11360, CG11362, CG11367, CG11382, CG11396, CG11398, CG11409, CG11413, CG1142, CG11436, CG11444, CG11454, CG11456, CG1146, CG11498, CG11523, CG11537, CG11563, CG11583,
CG11586, CG11597, CG11617, CG11638, CG11655, CG11658, CG11686, CG11700, CG11714, CG1172, CG11723, CG11755, CG11777, CG11779, CG11788, CG11791, CG11811, CG11825, CG11839, CG11857, CG11858, CG11882, CG11885, CG11927, CG11964,
CG11975, CG11980, CG11983, CG12010, CG12054, CG12065, CG12081, CG12093, CG12096, CG12099, CG12104, CG12107, CG12112, CG12121, CG12123, CG12128, CG12134, CG12177, CG12206, CG12213, CG12236, CG12237, CG1227, CG12290, CG12301,
CG1233, CG12375, CG12391, CG12395, CG12402, CG12420, CG12496, CG12531, CG12547, CG12576, CG12581, CG12605, CG12608, CG12643, CG12698, CG12702, CG12708, CG1271, CG1273, CG12730, CG12744, CG12768, CG12769, CG12814, CG12818,
CG12828, CG12848, CG12849, CG12851, CG12863, CG12895, CG12896, CG12909, CG12929, CG12935, CG12974, CG12986, CG1299, CG13001, CG13004, CG1307, CG13077, CG13085, CG13086, CG13088, CG1309, CG13096, CG13097, CG13101, CG13116,
CG13117, CG13123, CG13124, CG1316, CG13168, CG13177, CG13185, CG13192, CG13204, CG13217, CG13228, CG13252, CG13287, CG13293, CG13321, CG13323, CG13326, CG13339, CG13344, CG13365, CG13380, CG13384, CG13392, CG13398, CG13427,
CG13430, CG1344, CG13454, CG13465, CG13484, CG13501, CG13506, CG13510, CG13511, CG13531, CG1354, CG13551, CG13560, CG13599, CG1360, CG13603, CG13630, CG13631, CG13654, CG13667, CG13671, CG13690, CG13692, CG13698, CG13711,
CG13713, CG13748, CG13751, CG13766, CG13771, CG13784, CG13806, CG13868, CG13893, CG13894, CG13895, CG13907, CG13917, CG13921, CG13926, CG13928, CG13954, CG13955, CG13970, CG13982, CG13994, CG13996, CG14014, CG14036, CG14043,
CG14050, CG14053, CG14085, CG14100, CG14104, CG14130, CG14132, CG14135, CG1416, CG14174, CG14194, CG14207, CG14220, CG14223, CG14244, CG14252, CG14253, CG14286, CG14292, CG14312, CG14322, CG14408, CG14411, CG14414, CG14427,
CG14434, CG14440, CG14441, CG14450, CG14478, CG14502, CG14505, CG14506, CG14535, CG14561, CG14605, CG14621, CG14629, CG14645, CG14650, CG14657, CG14664, CG14710, CG14711, CG14712, CG14757, CG14762, CG14767, CG14795, CG14805,
CG14817, CG14830, CG14853, CG14860, CG14864, CG14868, CG14907, CG1492, CG14926, CG14933, CG14937, CG14965, CG14966, CG14968, CG14971, CG14982, CG14989, CG14990, CG14995, CG15011, CG15012, CG15019, CG15027, CG15059, CG15082,
CG15093, CG15097, CG15107, CG15117, CG15120, CG15141, CG15160, CG15208, CG15211, CG15236, CG15269, CG15312, CG15365, CG15386, CG15390, CG15404, CG1542, CG15439, CG15443, CG15445, CG15465, CG15480, CG15484, CG15514, CG15528,
CG15533, CG15535, CG15536, CG15561, CG15601, CG15611, CG15625, CG15628, CG15646, CG15653, CG15696, CG1571, CG15717, CG15740, CG15743, CG15747, CG1575, CG15771, CG15814, CG1582, CG15861, CG15876, CG15877, CG1620, CG1622,
CG1628, CG1637, CG1640, CG1648, CG16700, CG1671, CG16717, CG16721, CG1677, CG16779, CG16787, CG16790, CG16813, CG16815, CG16888, CG16903, CG16935, CG16972, CG16974, CG16978, CG17002, CG17019, CG1703, CG17065, CG17078,
CG17110, CG17124, CG17141, CG17202, CG17224, CG17230, CG17249, CG17264, CG17271, CG17292, CG17321, CG17327, CG17328, CG17364, CG17486, CG17490, CG1750, CG17528, CG17544, CG17570, CG17574, CG17597, CG17625, CG1764, CG17646,
CG17648, CG17652, CG17681, CG17683, CG17707, CG17712, CG17724, CG17726, CG17734, CG17746, CG17754, CG17786, CG17816, CG17834, CG17841, CG1785, CG17883, CG17896, CG17928, CG17982, CG18011, CG18048, CG1806, CG1812, CG18132,
CG18135, CG18170, CG18178, CG18213, CG1824, CG18259, CG18265, CG18269, CG1827, CG18273, CG18278, CG1835, CG18428, CG18507, CG18508, CG18528, CG18549, CG18557, CG18731, CG18749, CG18766, CG18809, CG1888, CG1896, CG1902,
CG1907, CG1910, CG1946, CG1965, CG1998, CG2004, CG2006, CG2017, CG2021, CG2059, CG2063, CG2065, CG2082, CG2145, CG2162, CG2186, CG2201, CG2202, CG2211, CG2217, CG2218, CG2224, CG2246, CG2247, CG2310,
CG2321, CG2519, CG2604, CG2614, CG2691, CG2698, CG2701, CG2747, CG2765, CG2790, CG2811, CG2841, CG2852, CG2854, CG2865, CG2875, CG2887, CG2889, CG2909, CG2915, CG2921, CG2924, CG2926, CG2931, CG2972,
CG2991, CG2993, CG30010, CG30015, CG30059, CG3008, CG30089, CG30094, CG30096, CG30099, CG30105, CG30120, CG30122, CG30156, CG30159, CG30183, CG3021, CG30324, CG30338, CG30349, CG3036, CG30369, CG30373, CG30379, CG3038,
CG30392, CG30394, CG3040, CG30414, CG30427, CG3045, CG30460, CG30466, CG30484, CG30496, CG3085, CG3097, CG31021, CG31038, CG3104, CG31041, CG31064, CG3107, CG31100, CG31109, CG31121, CG31126, CG31140, CG31141, CG31145,
CG31189, CG31211, CG31223, CG31272, CG31278, CG31279, CG31342, CG31344, CG31441, CG31457, CG31510, CG31516, CG31522, CG31523, CG31559, CG3156, CG31606, CG31626, CG3163, CG31635, CG31637, CG31638, CG31643, CG31650, CG31674,
CG31678, CG3168, CG31688, CG31710, CG31729, CG31743, CG31751, CG31759, CG31793, CG31800, CG31808, CG31886, CG31898, CG31957, CG31974, CG3198, CG31998, CG31999, CG32022, CG32053, CG32066, CG32069, CG32100, CG32107, CG32112,
CG32115, CG32182, CG32221, CG3223, CG3226, CG32263, CG32264, CG32280, CG32301, CG32313, CG32344, CG32365, CG32369, CG32407, CG32409, CG32436, CG32452, CG32483, CG32486, CG32512, CG32573, CG32579, CG32590, CG32638, CG32679,
CG32708, CG32767, CG3277, CG32772, CG32795, CG3281, CG32814, CG32982, CG3301, CG33017, CG3308, CG33080, CG33095, CG33096, CG33099, CG33107, CG33111, CG33116, CG33120, CG33136, CG33144, CG33155, CG33169, CG33170, CG33203,
CG33217, CG33228, CG33229, CG33230, CG33298, CG33331, CG33332, CG3337, CG33453, CG33463, CG33474, CG33494, CG33523, CG3358, CG33632, CG33635, CG33672, CG33679, CG33704, CG33722, CG3376, CG33791, CG3386, CG33932, CG33947,
CG33981, CG33995, CG34007, CG34015, CG34033, CG3407, CG3408, CG34112, CG34132, CG34136, CG34150, CG34163, CG34164, CG34183, CG3420, CG34200, CG34203, CG34224, CG34228, CG34231, CG34288, CG34290, CG34308, CG34310, CG34316,
CG3434, CG34345, CG34347, CG34348, CG34353, CG34355, CG34367, CG3437, CG34370, CG34376, CG34384, CG34417, CG34459, CG3448, CG3500, CG3520, CG3527, CG3529, CG3548, CG3552, CG3556, CG3589, CG3594, CG3609, CG3618,
CG3625, CG3626, CG3631, CG3632, CG3634, CG3638, CG3651, CG3662, CG3698, CG3735, CG3760, CG3764, CG3770, CG3776, CG3777, CG3788, CG3803, CG3808, CG3842, CG3847, CG3860, CG3862, CG3894, CG3902, CG3909,
CG3918, CG3919, CG3961, CG4004, CG40045, CG40228, CG4036, CG4041, CG4042, CG4074, CG4101, CG41099, CG41128, CG4119, CG4174, CG4186, CG4199, CG42238, CG42240, CG42245, CG42258, CG42260, CG42306, CG42324, CG42331,
CG42340, CG42353, CG42360, CG42361, CG42371, CG4238, CG4239, CG42450, CG42495, CG42496, CG42497, CG42507, CG42512, CG42518, CG42524, CG42526, CG42542, CG42553, CG42556, CG42564, CG42565, CG42568, CG42588, CG4259, CG42613,
CG42637, CG42662, CG42663, CG4267, CG42671, CG42673, CG42676, CG42709, CG42724, CG42740, CG42741, CG42747, CG42748, CG42763, CG42788, CG42806, CG42813, CG4282, CG42837, CG42851, CG4294, CG4297, CG4301, CG43051, CG43074,
CG43078, CG43103, CG43116, CG43124, CG43131, CG43163, CG43184, CG43191, CG43210, CG4328, CG43293, CG43325, CG43326, CG43341, CG43346, CG43347, CG43367, CG4338, CG43394, CG4360, CG4364, CG43658, CG43693, CG43702, CG43725,
CG43736, CG43739, CG43759, CG43783, CG43795, CG43886, CG4393, CG43954, CG43965, CG44000, CG44001, CG44014, CG44098, CG44194, CG44242, CG44286, CG44290, CG4440, CG4467, CG44774, CG44838, CG4496, CG4502, CG45060, CG45075,
CG45085, CG45087, CG45088, CG4511, CG45218, CG45263, CG4537, CG45428, CG45544, CG4558, CG4565, CG4570, CG4572, CG4598, CG4607, CG4610, CG4611, CG4612, CG4619, CG4622, CG46244, CG4627, CG46280, CG46281, CG4629,
CG46306, CG46307, CG46309, CG46310, CG46311, CG46314, CG46315, CG46319, CG46321, CG46339, CG4678, CG4681, CG4686, CG4702, CG4707, CG4733, CG4751, CG4766, CG4806, CG4853, CG4860, CG4887, CG4896, CG4927, CG4949,
CG4968, CG4970, CG4972, CG4975, CG4984, CG4991, CG4995, CG5001, CG5004, CG5056, CG5068, CG5087, CG5098, CG5104, CG5107, CG5112, CG5114, CG5149, CG5151, CG5180, CG5194, CG5196, CG5214, CG5235, CG5254,
CG5262, CG5273, CG5281, CG5290, CG5292, CG5346, CG5355, CG5359, CG5381, CG5390, CG5399, CG5439, CG5455, CG5478, CG5500, CG5504, CG5510, CG5535, CG5541, CG5569, CG5592, CG5611, CG5676, CG5708, CG5715,
CG5721, CG5757, CG5793, CG5800, CG5805, CG5815, CG5823, CG5828, CG5861, CG5877, CG5885, CG5888, CG5902, CG5913, CG5916, CG5946, CG5953, CG5958, CG5973, CG5986, CG5989, CG6005, CG6006, CG6023, CG6040,
CG6044, CG6051, CG6073, CG6094, CG6106, CG6149, CG6153, CG6163, CG6180, CG6191, CG6230, CG6231, CG6236, CG6254, CG6282, CG6287, CG6294, CG6299, CG6310, CG6329, CG6333, CG6340, CG6345, CG6398, CG6409,
CG6418, CG6420, CG6421, CG6424, CG6428, CG6429, CG6465, CG6470, CG6479, CG6511, CG6550, CG6567, CG6583, CG6592, CG6621, CG6638, CG6656, CG6664, CG6685, CG6686, CG6689, CG6693, CG6700, CG6707, CG6712,
CG6726, CG6766, CG6770, CG6785, CG6788, CG6791, CG6833, CG6834, CG6845, CG6847, CG6867, CG6878, CG6885, CG6891, CG6908, CG6928, CG6937, CG6961, CG6966, CG6983, CG7006, CG7011, CG7029, CG7049, CG7059,
CG7065, CG7110, CG7120, CG7130, CG7133, CG7137, CG7148, CG7149, CG7182, CG7183, CG7218, CG7220, CG7227, CG7255, CG7271, CG7272, CG7275, CG7296, CG7322, CG7326, CG7382, CG7386, CG7408, CG7430, CG7458,
CG7460, CG7484, CG7506, CG7518, CG7523, CG7530, CG7536, CG7544, CG7560, CG7565, CG7582, CG7600, CG7627, CG7646, CG7650, CG7655, CG7656, CG7668, CG7692, CG7694, CG7707, CG7720, CG7728, CG7737, CG7744,
CG7745, CG7789, CG7791, CG7824, CG7841, CG7878, CG7879, CG7881, CG7884, CG7914, CG7920, CG7943, CG7945, CG7963, CG7966, CG7974, CG7985, CG7987, CG7988, CG7991, CG7992, CG7997, CG8001, CG8003, CG8004,
CG8010, CG8026, CG8034, CG8036, CG8043, CG8051, CG8064, CG8066, CG8089, CG8112, CG8132, CG8135, CG8159, CG8173, CG8176, CG8180, CG8187, CG8230, CG8243, CG8249, CG8281, CG8289, CG8298, CG8306, CG8312,
CG8314, CG8320, CG8321, CG8360, CG8372, CG8379, CG8388, CG8389, CG8399, CG8414, CG8419, CG8468, CG8500, CG8516, CG8520, CG8526, CG8531, CG8547, CG8611, CG8613, CG8617, CG8620, CG8635, CG8642, CG8654,
CG8668, CG8675, CG8679, CG8728, CG8740, CG8765, CG8778, CG8788, CG8834, CG8837, CG8839, CG8841, CG8858, CG8908, CG8927, CG8929, CG8939, CG8944, CG8950, CG9003, CG9004, CG9008, CG9016, CG9030, CG9067,
CG9084, CG9095, CG9107, CG9114, CG9117, CG9135, CG9147, CG9150, CG9154, CG9168, CG9171, CG9175, CG9213, CG9254, CG9281, CG9300, CG9302, CG9328, CG9331, CG9344, CG9356, CG9360, CG9386, CG9399, CG9406,
CG9426, CG9436, CG9467, CG9515, CG9547, CG9555, CG9577, CG9588, CG9609, CG9626, CG9630, CG9636, CG9649, CG9663, CG9667, CG9674, CG9689, CG9691, CG9727, CG9743, CG9752, CG9776, CG9784, CG9799, CG9801,
CG9815, CG9837, CG9839, CG9875, CG9896, CG9902, CG9917, CG9921, CG9922, CG9928, CG9932, CG9948, CG9986, CG9992, Charon, chas, chb, Chc, Chchd2, Chchd3, Chd1, Chd64, CheA56a, CheA84a, CheB38c,
CheB42c, cher, CHES-1-like, Chi, chic, chico, chif, chinmo, CHKov1, ChLD3, chm, CHMP2B, chn, Chrac-14, chrb, Chro, Chsy, Cht11, Cht2, Cht8, ci, CIAPIN1, cib, cic, cid,
cindr, Cip4, Cirl, Cisd2, ck, Cka, ckd, CkIalpha, CkIIalpha, CkIIalpha-i1, CkIIbeta, ckn, Cks30A, Cks85A, Clamp, Claspin, Clbn, ClC-b, ClC-c, Clic, CLIP-190, Clk, ClpP, ClpX, clu,
cm, cmet, Cmpk, cn, cnc, cni, cnn, cno, Cog3, Cog6, Col4a1, cold, colt, comm, comm2, Con, Cont, conv, Coq9, cora, Corin, corn, Corp, Cortactin, corto,
cos, COX5A, COX5B, COX6B, COX7A, COX7AL2, COX7B, COX7C, Cp110, Cp18, Cp190, cpa, cpb, Cpes, Cph, cpo, Cpr, CR10102, CR14117, CR33222, CR40190, CR43142, CR43158, CR43670, CR44003,
CR44383, CR45716, CRAT, crb, crc, CrebA, CrebB, CREG, Creld, crim, Crk, crm, croc, crok, crol, crp, crq, cry, Cse1, Csk, CSN3, CSN6, CSN7, Csp, CstF50,
csul, csw, ct, cta, CTCF, Ctl2, ctp, Ctr9, ctrip, CtsB, CtsK1, CtsL1, CtsL4, cu, Cubn2, cuff, Cul5, cup, cutlet, cv, cv-2, cwo, cyc, CycA, CycB,
CycB3, CycC, CycD, CycE, CycG, CycH, CycT, Cyfip, CYLD, Cyp1, Cyp12a4, Cyp12b2, Cyp310a1, cyp33, Cyp40, Cyp4d14, Cyp4d2, Cyp4e2, Cyp6a13, Cyp6a2, Cyp6a20, Cyp6a8, Cyp6a9, Cyp6d2, Cyp6v1,
Cyp6w1, Cyp9c1, Cyp9f2, cype, Cypl, Cys, CysRS, cyst, Cyt-b5, Cyt-b5-r, Cyt-c-p, D, D1, D12, D19A, D19B, D2hgdh, d4, da, DAAM, Daao1, Dab, dac, dachs, Dad,
daed, dah, dally, dan, danr, dap, Dap160, dar1, Dark, daw, Daxx, Dbp73D, Dbp80, dbr, Dbx, dco, Dcp-1, DCTN4-p62, DCTN5-p25, Ddr, Deaf1, defl, Dek, Delta, Der-1,
Dera, Desat1, Df31, Dfd, Dg, Dgk, Dgkepsilon, dgo, Dgp-1, dgrn, dgt1, dgt3, dgt6, Dh44, Dh44-R2, Dhc36C, Dhc62B, Dhc64C, dhd, Dhit, Dhod, Dhpr, Dhx15, dia, Diap1,
Diap2, dib, Dic1, didum, Diedel, dikar, Dip-B, Dip-C, DIP-epsilon, DIP2, Dis3, disco, disco-r, Dlc90F, dlg1, Dlg5, Dll, dlp, dmGlut, dmpd, dmrt93B, dmt, Dmtn, DnaJ-1, DnaJ-60,
DnaJ-H, dnc, dnr1, dnt, Doa, Doc1, Doc2, Doc3, dock, dod, Dolk, dom, dome, DopEcR, Dora, dos, Dp, Dp1, dpa, DPCoAC, Dph1, Dph2, Dph4, Dpit47, Dpm3,
dpn, dpp, DppIII, dpr1, dpr18, dpy, Dr, Drak, Drat, dre4, Dref, Drep2, Drgx, Drice, drk, drl, drm, drn, Droj2, Dronc, drongo, Drp1, drpr, Drsl1, Drsl6,
ds, Dscam1, dsf, dsh, Dsp1, dsx, Dtwd2, DUBAI, dunk, dup, dUTPase, dve, dx, Dyb, Dyrk2, Dyrk3, Dyro, Dys, Dysb, dysf, E(bx), E(Pc), e(r), E(spl)m2-BFM, E(spl)m3-HLH,
E(spl)m4-BFM, E(spl)m7-HLH, E(spl)m8-HLH, E(spl)malpha-BFM, E(spl)mbeta-HLH, E(spl)mdelta-HLH, E(var)3-9, E23, E2f1, E2f2, E5, ea, Eaf, Eaf6, eag, eas, east, Eb1, ebd1, ebd2, ec, ecd, eco, EcR, Ect3,
ed, Edc3, Edem2, Edg78E, edl, EDTP, eEF1alpha1, eEF1beta, eEF1delta, eEF1gamma, eEF2, eEF5, Efa6, eff, eg, Egfr, egg, egh, egl, Egm, egr, eIF1, eIF2A, eIF2alpha, eIF2Bbeta,
eIF2Bdelta, eIF2Bepsilon, eIF2Bgamma, eIF3a, eIF3b, eIF3d1, eIF3h, eIF3l, eIF4A, eIF4E1, eIF4EHP, eIF4G2, eIF4H1, eIF6, Eip63E, Eip63F-1, Eip74EF, Eip75B, Eip78C, Eip93F, elav, elB, Elba1, Elba2, elm,
EloB, EloC, Elovl7, Elp1, Elp2, Elp6, Elys, ema, emb, emc, EMC2B, EMC5, EMC6, EMC7, EMRE, ems, en, ena, enc, EndoA, EndoG, EndoGI, ENGase, Eno, Ent2,
Epg5, Eph, Ephrin, Epp, Ercc1, eRF1, eRF3, erm, Ero1L, ERp44, ERp60, esc, escl, Esyt2, Etfb, Ets21C, Ets65A, Ets96B, Ets97D, Ets98B, eve, Evi5, ewg, ex, Exd2,
exex, Exn, Exo70, exp, exu, ey, eya, eyg, fab1, fabp, Faf2, FAM21, Fam92, FANCI, Fancm, fand, Fas1, Fas2, Fas3, FASN1, Fatp1, Fatp3, fax, FBgn0001981, FBgn0003328,
FBgn0003888, FBgn0004364, FBgn0010812, FBgn0014002, FBgn0015393, FBgn0022772, FBgn0025683, FBgn0026370, FBgn0027885, FBgn0028974, FBgn0028993, FBgn0029082, FBgn0030294, FBgn0031842, FBgn0033075, FBgn0033356, FBgn0033359, FBgn0033465, FBgn0034496, FBgn0035707, FBgn0036125, FBgn0037636, FBgn0037645, FBgn0038341, FBgn0038421,
FBgn0039959, FBgn0040237, FBgn0050456, FBgn0050497, FBgn0051713, FBgn0052226, FBgn0053199, FBgn0058178, FBgn0082953, FBgn0086031, FBgn0086081, FBgn0259234, FBgn0259700, FBgn0259704, FBgn0259705, FBgn0259822, FBgn0259979, FBgn0260441, FBgn0261014, FBgn0261353, FBgn0261381, FBgn0262511, FBgn0263039, FBgn0263740, FBgn0263755,
FBgn0264751, FBgn0265185, FBgn0265186, FBgn0265191, FBgn0265434, FBgn0266421, FBgn0266452, FBgn0266526, FBgn0284250, FBgn0285962, Fbw5, Fbxl7, FBXO11, Fbxo42, fd102C, fd59A, fd96Cb, Fdx2, FeCH, Fem-1, feo, FER, Fer1, Fer1HCH, Fer2LCH,
Fer3, fh, Fib, Fibp, Fic, fidipidine, Fign, Fili, Fim, Fis1, Fit1, Fitm, fj, Fkbp12, Fkbp14, Fkbp39, fl(2)d, Flacc, flfl, fliI, fln, Flo2, flw, Fmo-2, Fmr1,
fne, fng, fog, foi, fok, for, form3, FoxK, FoxL1, foxo, Fpps, fray, frj, Frl, frtz, fru, fry, fs(1)h, fs(1)K10, fs(1)N, fs(1)Yb, fsd, Fsn, ft, ftz,
ftz-f1, Fuca, FucT6, Fur1, Fur2, fus, fw, fwd, fwe, fy, fz, fz2, fz4, fzr, fzy, g, G9a, Gabat, Gad1, Gadd45, Gale, galectin, Galk, galla-1, galla-2,
Galphaf, Galphai, Galphao, Galt, gammaTub37C, GAPcenA, Gapdh2, Gapvd1, garz, GatA, GATAd, GATAe, GatB, gb, Gba1b, gbb, Gbeta13F, Gbeta76C, Gbs-70E, GC1, gce, Gclc, Gclm, gcm, gcm2,
GCS2alpha, Gdap2, Gdh, Gdi, gdl, gdl-ORF39, GEFmeso, geko, Gel, gem, Gem2, geminin, Gen, Gfat2, Gga, Ggamma1, Ggt-1, ghi, Gint3, Gip, gish, Git, gkt, gl, GLaz,
GlcAT-S, GlcT, glec, Gli, GlnRS, glo, Glo1, glob1, GLS, glu, GluProRS, GluRIB, Glut1, Glut4EF, Glyat, Glyp, Glys, GM130, Gmap, Gmer, GNBP3, Gnpat, Gnpnat, goe, gogo,
gol, Golgin104, Golgin245, Golgin97, Gp150, Gp210, Gp93, Gpat4, Gpdh1, Gpo1, gpp, Gprk1, gprs, Gr94a, grh, grim, Grip, Grip71, Grip75, Grip84, Grip91, grn, grnd, gro, grp,
Grp170, grsm, Gs1, gsb, Gsc, GstD1, GstD11, GstD3, GstE12, GstE3, GstE5, GstE6, GstO1, GstO3, GstS1, GstT2, gt, gudu, Gug, gukh, gus, GXIVsPLA2, Gyc76C, Gycalpha99B, Gyf,
gzl, H, H15, H2.0, Hacd1, Hacd2, Hacl, halo, ham, Hand, hang, Haspin, Hat1, hb, hbn, Hcf, HDAC1, HDAC6, Hdc, hdly, hdm, heca, Hecw, Hel25E, Hem,
HemK1, HemK2, hemo, heph, HERC2, Hers, Hex-A, hfp, Hgsnat, HGTX, hh, Hibch, hid, HINT1, Hip1, Hipk, HIPP1, Hira, His2Av, His3.3A, His3.3B, His4r, HisCl1, HisRS, HisT,
hiw, hkb, HLH4C, HLH54F, Hmg-2, Hmgcr, HmgD, Hmgs, HmgZ, Hml, Hmt4-20, Hmx, Hnf4, hng2, hng3, HnRNP-K, Ho, hob, homer, hop, Hou, how, HP5, Hpf1, Hph

Factor: nej (M9PH39)
